PMC8226033-Table 8.XLSX-MF-Up-Unnamed 12
Homo sapiens, Enrichr library Rummagene signatures

Study: PMC8226033
Set type: gene sets mined from supplementary tables of open-access papers
Resource: https://rummagene.com/

Labelled up (153):
ANP32A, ANP32B, ANP32CP, ANP32E, APBB1, ASF1A, ATAD2, ATAD2B, ATRX, BAZ1B, BAZ2A, BCAS3, BPTF, BRD1, BRD2, BRD3, BRD4, BRD7, BRD9, BRDT, CARM1, CBX4, CBX5, CBX8, CDYL,
CHD1, CHD2, CHD5, CHD8, COPRS, DAXX, DEK, DNAJC2, DPF1, DPF2, DTX3L, EZH1, FMR1, GLYR1, GRWD1, HAT1, HINFP, HJURP, HPF1, ING1, ING2, ING3, ING4, ING5, INO80,
IPO7, IPO9, JAK2, KAT5, KAT6A, KAT6B, KAT7, KAT8, KDM1B, KDM4A, KDM5A, KDM5B, KDM7A, KMT2A, KMT2C, KMT2D, KMT2E, L3MBTL1, L3MBTL2, LRWD1, MBTD1, MLLT10, MLLT3, MLLT6, MPHOSPH8,
MSH6, MSL3, MTF2, MYSM1, NAP1L2, NASP, NCAPD2, NCAPD3, NOC2L, NPM1, PHF1, PHF10, PHF13, PHF2, PHF6, PHF8, PHIP, PIH1D1, PKN1, PRKCB, PRMT6, PRMT7, PSME4, PTMA, PWP1,
PWWP2A, PYGO1, PYGO2, RBBP4, RBBP5, RCC1, RNF168, RNF20, RNF8, RRP8, RSF1, SAP30L, SART3, SET, SETSIP, SFMBT1, SGF29, SIRT1, SMARCA2, SMARCA4, SMARCA5, SNCA, SPIN1, SPTY2D1, SRCAP,
STAT1, SUPT16H, SUPT6H, SUZ12, TAF1, TAF1L, TBL1X, TBL1XR1, TBL1Y, TDRD3, TNKS, TONSL, TP53BP1, TRIM24, UHRF2, UIMC1, USP15, USP16, USP3, USP49, VPS72, VRK1, WDR5, WDTC1, WRAP53,
YEATS2, ZMYND11, ZMYND8
